# GABA receptor binding

Organism: Bos taurus
Source: Gene Ontology annotations
Aspect: molecular function
Evidence codes: IBA biological aspect of ancestor; IEA electronic annotation; ISS sequence or structural similarity

Binding to a gamma-aminobutyric acid (GABA, 4-aminobutyrate) receptor.

Genes annotated directly (5):
- GABARAP (GABA type A receptor-associated protein): enables, IBA; IEA
- PPP2CA (protein phosphatase 2 catalytic subunit alpha): enables, IEA
- PLCL2 (phospholipase C like 2): enables, IEA
- CLPTM1 (CLPTM1 regulator of GABA type A receptor forward trafficking): enables, IEA
- LHFPL4 (LHFPL tetraspan subfamily member 4): enables, ISS; IBA; IEA

Genes annotated directly: enables, IBA (4):
- AKAP5 (A-kinase anchoring protein 5)
- GABARAPL1 (GABA type A receptor associated protein like 1)
- JAKMIP1 (janus kinase and microtubule interacting protein 1)
- TRAK2 (trafficking kinesin protein 2)

Identifier: GO:0050811
Synonyms: 4-aminobutanoate receptor binding; 4-aminobutyrate receptor binding; gamma-aminobutyric acid receptor binding
Parent terms: is a signaling receptor binding
